Organism: Homo sapiens
Source: Gene Ontology annotations
Aspect: biological process
Evidence codes: IDA direct assay; IEA electronic annotation; IGI genetic interaction; ISS sequence or structural similarity

Genes annotated directly (6):
- KCNA1 (potassium voltage-gated channel subfamily A member 1): involved in, ISS; IEA
- ANK3 (ankyrin 3): involved in, ISS
- SLC41A1 (solute carrier family 41 member 1): involved in, IGI with UniProtKB:E1BYV3 PMID:21696366; ISS; IEA
- RYR3 (ryanodine receptor 3): involved in, ISS
- FBP1 (fructose-bisphosphatase 1): involved in, IDA PMID:10222032
- SLFN14 (schlafen family member 14): involved in, ISS

GO term: cellular response to magnesium ion
Any process that results in a change in state or activity of a cell (in terms of movement, secretion, enzyme production, gene expression, etc.) as a result of a magnesium ion stimulus.
Identifier: GO:0071286
Parent terms: is a response to magnesium ion; is a cellular response to metal ion
